# glycogen catabolic process (GO:0005980)

Organism: Drosophila melanogaster
Source: FlyEnrichr library GO Biological Process 2018
Set type: genes annotated to a Gene Ontology biological process

Genes (13):
Atg1 Atg12 Atg16 Atg17 Atg18a Atg2 Atg3 Atg5 Atg6 Atg9 CG9485 Glyp Glys
